# bile duct cystadenocarcinoma

Organism: Homo sapiens
Source: Harmonizome dataset DISEASES Text-mining Gene-Disease Association Evidence Scores
Set type: disease
Association: gene-disease associations from automated text-mining of biomedical literature
Measurement: association by text-mining

Genes (14):
MUC2, MUC1, MUC5B, ACTA1, KRT7, KRT20, MUC6, AFP, CALB2, GOT1, GOT2, ALPG, ALPP, ALPL
